Organism: Drosophila melanogaster
Source: FlyEnrichr library GO Biological Process 2018
Set type: genes annotated to a Gene Ontology biological process

Genes (15):
Alk bap HLH54F htl jeb kirre klar mbc Msp300 pyr sls sns ths Vrp1 wg

Gene list: visceral muscle development (GO:0007522)
